Organism: Homo sapiens
Source: Human Reference Atlas ASCT+B tables
Organ: allen brain
References: Siletti, Kimberly et al. 2022. "Transcriptomic diversity of cell types across the adult human brain." bioRxiv. https://doi.org/10.1101/2022.10.12.511898; https://doi.org/10.1101/2022.10.12.511898

Gene markers (4):
CXCL14, EYA2, PTPRQ, RXFP1

Cell type: EMSN_226, allen brain
Located in: brain
